# regulation of nerve growth factor production

Organism: Homo sapiens
Source: Gene Ontology annotations
Aspect: biological process
Evidence codes: IEA electronic annotation

Any process that modulates the frequency, rate, or extent of production of nerve growth factor (NGF).

Genes annotated directly (1):
- NPY (neuropeptide Y): involved in, IEA

Identifier: GO:0032903
Synonyms: regulation of beta-nerve growth factor production; regulation of NGF production
Parent terms: is a regulation of neurotrophin production
Regulates: regulates nerve growth factor production
